ZNF343 (zinc finger protein 343)
Homo sapiens, ChEA3 tissue library, upper GI

Content: genes co-expressed with the factor in samples of this tissue

Co-expressed genes (300):
KIFBP, PDCD7, CCZ1, YRDC, POTEE, RP11-759F5.1, LSM14B, RP11-163G10.4, RP11-1109M24.7, SHLD2, ZNF182, RPL7P38, KCP, RAMACL, SUGT1P2, BCL9L, RP11-463D19.2, RP11-468E2.1, CKS1BP7, RP11-697H10.1, RPL31P52, CLPB, AARS1, KDM4A, MTRR,
AASDHPPT, ATG16L1, MYO16, RP3-384D21.2, GAL3ST3, NDUFA5P11, ZBTB49, TCF20, PHETA2, TDRKH, RANP4, RP11-433A19.2, RPL4P2, INTS4, RSL24D1P6, CTLA4, AC084219.2, FARSA, RPL7AP28, RP11-874G11.1, RAET1L, UBBP1, B4GALNT1, GLG1, MTCYBP12,
NRDC, ATRN, EFL1, RP11-715I4.1, CHMP4B, PLOD3, RPL30P2, RP11-312A15.3, RPS27AP1, AC005014.5, PHF23, NPIPB7, RP11-111H13.1, GDI2, SYCP2, CFAP53P1, EIF3LP2, RP1-66C13.4, YWHAE, DSCC1, PHF21B, CMTR2, RP11-179D22.1, GEMIN8P3, ZC3H7B,
RP11-498D10.8, SNRPCP17, AQP11, HSPA9, GSTA11P, ZNF682, H3P12, HMGB1P31, MTND6P19, PITRM1, SMLR1, CCT7, OR7E66P, RP11-925D8.1, SEPTIN3, BMS1P22, KDELR2, RP11-345K20.2, MIEF1, HNRNPRP1, ADH5, ZBTB22, CNOT1, RGS19, AC026150.6,
LMNB1, RP11-271K11.5, DLG3, NUDT18, RALY, NUTM2D, SMCO1, CGB7, CTTNBP2NL, AP000350.10, LSM12P1, TPP1, TOP1MT, SULT1A4, GLUD1, RP4-796I17.5, API5, HS6ST1, RP11-231N9.1, AHCY, EQTN, ISY1-RAB43, PFN2, RPL23AP42, MED20,
NONO, SNRPA, CIMAP1C, PRRC1, P2RX5, SCARA3, PSMC1, UBQLN1, RPS2P5, TRAPPC14, RP11-927P21.5, N4BP1, CCT2, YTHDF1, RP11-18B3.2, MCM7, CHRNA5, HOXC10, SRSF9, MBLAC1, CARD11, UGT1A6, SCRN1, GANAB, TRRAP,
NUDCD1, RCC2, TTC33, COPS3, ACTG1P1, RASGRF2, RPTOR, LPCAT2, ADAM7, AK4, EIF4H, RP11-562I5.1, RP11-196G11.1, STIP1, MTSS2, RP11-343C2.11, MSH6, SF3B3, ATP5F1B, SIN3B, MSN, PPID, C1orf122, RMDN2, PDIA3,
MBOAT7, EHHADH, TENT4A, IPO7, P4HB, RP11-12A2.1, ZNF205, RP4-800M22.4, SUPT16HP1, SKIC2, ACOT7, HOMEZ, AMIGO2, TFRC, HSP90AB1, LAPTM4B, REEP6, SRXN1, SAMD14, SFMBT1, RAB11FIP2, SLC39A1, C21orf91, HNRNPU, CYP4F30P,
RPL6P25, GAPDHP60, RPL12P35, HDAC9, HMGN4, TMEM164, FAM216B, ZIC2, NPTN, SCD, MARS1, OSGEPL1, NOMO1, MYOF, SNRPB, LOX, GARS1, KCNJ4, DSTNP1, RP11-715J22.1, RP4-669L17.8, TMED10, PRDX1P1, LAMP1, SNRNP200,
OGDHL, KLHL25, MROH6, CHST7, ACAD11, NUDT4B, NUDT4P2, FAUP1, AATF, ANXA8, GALNT2, CDC42EP4, CS, ZW10, PRPS1P2, SLC39A6, DHX9, ULBP3, NSMF, AC068044.1, HAPLN3, XRCC5, PPT1, SCAMP3, CSNK2A1,
AJUBA, MEAK7, RP11-274B21.4, GYS1, RPL17P50, VDR, HOXD13, WDR46, PIK3R4, HGS, ZNF410, GCNT7, PRNP, ANXA2P1, AGRN, NME1-NME2, EIF3B, PHB1P9, APH1A, PXN, YWHAG, CTB-60B18.22, MAK16, MAGI2, SLC30A6,
SZRD1, ATF4, KCNJ5-AS1, CTD-2272G21.2, ADAR, VAX2, FAM53A, ADGRA3, ACKR3, SMPD4, RP4-730K3.3, RCC1, PTPRU, HMGN1P18, RP11-500M8.7, ITGA6, RHOBTB2, ACACA, LRPPRC, HMX1, NUDT3, CCT3, ZFY, TSSK6, MCM2
